# Pou2af1 (POU domain, class 2, associating factor 1)

Organism: Mus musculus
Source: TransmiR v3, literature

Activated microRNAs (2):
- mmu-mir-210: PMID 24719463
- mmu-mir-146a: PMID 24719463
